Organism: Homo sapiens
Source: Enrichr library Rare Diseases AutoRIF ARCHS4 Predictions
Set type: genes associated with a disease
Resource: https://amp.pharm.mssm.edu/geneshot/

Genes (200):
SPAG17, VWA3A, ARMC3, CFAP57, TIPE1, CCDC187, DNAI2, RSPH1, CRACDL, PRR29, CIBAR2, CROCC, MORN5, DRC3, MS4A8, CXCL17, KIF19, FOXJ1, BBOF1, CFAP70, DNALI1, WDR38, TMEM190, IFT172, RGS22,
DNAH3, CFAP65, TSPAN1, CFAP73, CFAP52, CAPSL, CLIC6, CFAP144, CDHR3, DCDC2B, CFAP45, SPEF2, CDHR4, ADGB, DTHD1, FHAD1, AGR3, LOC102723475, CFAP90, CFAP44, MSMB, RSPH4A, DNAH5, UBXN10, CFAP221,
WFDC2, DUOX1, CFAP157, CCDC78, LRRC46, CIMIP1, FANK1, C11orf16, CFAP141, RSPH10B2, CD164L2, SCGB1A1, CCDC60, CCDC146, CFAP43, CFAP77, SPATA18, CNGA4, CFAP100, C7orf57, SRD5A2, CABCOCO1, CATSPERD, AQP5, SNTN,
PPIL6, ALDH3B1, ZBBX, CYP4B1, AGBL2, DZIP1L, RP11-467J12.4, GAS2L2, TTLL10, CAPN9, NHLRC4, CLXN, CFAP46, DNAJA4, ABCA13, SPEF1, SPATS1, EFHC1, ATP2C2, RIBC1, AK7, DNAH7, CIMIP2B, HYDIN, TEX26,
MUC15, MAP3K19, LRRC10B, FRMPD2, DYDC2, DNAH12, DNAI1, DNAI3, ODAD4, DNAH9, RP1, CYP2F1, ODAD1, TSNAXIP1, SPAG6, LRRC71, CROCC2, SLC22A4, WFDC6, DNAH10, CFAP184, PLEKHS1, DNAAF8, DRC9, CCDC17,
ERICH3, TTC21A, CETN2, PLEKHG7, CFAP276, TEKT4, DNAH6, DNAH11, LRRC23, TTLL9, TOGARAM2, NEK11, CHST9, ZMYND10, MAPK15, APOBEC4, TSPAN19, DNAAF1, CFAP91, MARCHF10, PIERCE1, CAPS, CFAP126, DRC1, ECT2L,
GSTA2, SAXO4, HOATZ, NEK10, EFHB, TMEM231, SLC44A4, CCDC190, CACNG6, STOML3, TUBA4B, NWD1, CFAP206, RSPH10B, TEKT2, SCGB3A1, CDS1, CR392000.1, TEKT1, CFAP263, TTC29, DYNLRB2, SPA17, DRC7, TPPP3,
ODAD3, C11orf97, DNAH2, BPIFB1, CFAP53, ST6GALNAC2, NSUN7, LRRC43, CYP2B7P, CIMAP3, CCDC33, SPAG8, ANKRD66, C1orf87, AK8, SAXO2, FAM81B, CCDC40, ECRG4, ROPN1L, FAM216B, DNAAF3, ODAD2, VWA3B, LDLRAD1

Set: Sterility due to immotile flagella
